Transcription factor: ZNF580 (zinc finger protein 580)
Species: Homo sapiens
Database: ChEA3 tissue library, prostate
Content: genes co-expressed with the factor in samples of this tissue

Co-expressed genes (300):
MZF1, LTBP3, LENG8, SNRNP70, ZNF444, MAU2, PNPLA7, KLK2, MAN2C1, SUGP2, TTLL3, CYTH2, INO80E, BLK, SLC27A1, TUBGCP6, AP000347.2, MYO15B, KMT2B, MECP2, OGG1, NSUN5P1, MBD6, GABBR1, RAPGEF3,
SH2B1, MLLT6, PHYKPL, GGA1, PTOV1, EVL, ATAT1, TNS1, ENOSF1, EXD3, BICRA, CSAD, PHF21B, DMWD, VMAC, NISCH, ZSCAN18, ZBTB4, NFIC, FOXP4, TNRC18, RABL2B, HSF4, SGSH, PIP5K1C,
ACSS1, HIC1, DMPK, ADD1, NEIL1, NPIPA1, SLC25A29, CCDC159, SYMPK, AKT2, TSPOAP1, SAMD4B, ZNF875, NOL3, POLR2J3, ATF6B, TRIM56, PHLDB1, TRPM4, BCL2L2, SMG6, CICP14, FBXW4, CBX7, TNS2,
GIGYF1, TMEM198B, CYP2D6, STAG3L5P, EHBP1L1, NCOR2, WHRN, XKRYP7, KDM4B, ECHDC2, STX16, KDM5D, RTEL1-TNFRSF6B, ELN, CYBC1, PCSK7, BCAM, RP11-848G14.5, STAG3L3, PNKP, KANK2, LTBP4, RP11-188C12.2, TCF25, ACAP1,
EZH1, FHIP1B, PLEKHM1P1, IQCN, DOCK6, MGRN1, MCF2L, SLC25A27, SETD1B, MYO1F, ZC3H7B, L3MBTL1, SIDT2, ADAM33, SIN3B, SNX1, SNED1, ARHGEF17, SYT17, PILRB, MAPK8IP3, BRD4, XKRY, PABPN1, CGNL1,
ZNF767P, MLPH, TRAPPC12, AFMID, STAG3, UBAP1L, PHF12, RBPMS, TNRC6C, ZNF814, IGFBP5, RP4-800G7.2, PLEKHG2, FAM156A, GTF2IRD2B, RABEP2, BOC, SLC25A42, PTPN18, NPDC1, GTF2IRD2, CBFA2T2, CRY2, RP11-452D2.2, DIP2A,
PROB1, D2HGDH, LMF1, ADGRA2, CCDC92, FBXL8, NUTM2G, TNK2, SPEG, STAG3L1, SEC31B, FAM120B, CLK3, RRBP1, SRRM2, ARID1B, CSRP1, GSDMB, KMT2D, ZMAT1, ACCS, NR4A1, ZMIZ2, RALGPS1, SYNE1,
WDR27, AC004980.7, CLIP3, SYNPO2, SGSM2, OSGEP, HEMK1, GP2, METTL21A, CACNA1C, PRR12, DNMT3A, LRP1, FAM131A, MLYCD, NUMBL, ATXN1, SHC2, GPRASP1, COL18A1, PICK1, PACS1, ARHGAP8, JUND, GTPBP1,
IL3RA, NPIPB5, TP53INP2, CRISPLD2, EP400P1, WNK2, AKNA, PRR34, C15orf40, SLC23A2, WFDC1, RPL32P3, EVC, EGLN2, LCAT, RP11-216M21.1, KLF2, CNN1, UVSSA, PPP6R2, SEC16A, HGSNAT, SYT7, SIPA1L3, GAK,
PPP1R12C, SORBS2, MLXIP, ADCY5, BBS5, ASPG, DNAH1, ANO7, FAM193B, PNISR, COQ4, JPH2, GRAMD1A, SORBS1, TMEM63A, KLK4, ZACN, PTGIS, KLHL22, TCF7, NFASC, KLK3, ACACB, COL5A3, TSHZ2,
PKD1, CPNE4, CDRT4, COL4A4, CTB-133G6.1, CCDC57, ZNF423, DMD, ASPSCR1, SPDYE15, KLHL29, GSN, PLA2G6, SETBP1, RGL4, TAGLN, KCNMB1, NPIPB4, SOBP, PKD1P6, FBLN1, SLC16A8, RGL2, PTPRT, RAB11FIP3,
CUX2, SHANK2, LDLRAD4, TPCN2, TBC1D17, CABIN1, MAP3K12, IRS2, AP1G2, EHMT1, PARD3B, FHIP2B, PIGL, USP9YP27, C2CD3, LRCH4, RNF144A, GALNS, RP11-192H23.4, NPIPB3, ZNF532, NFATC4, PLXNA3, PLEKHH1, FNBP1
